Organism: Homo sapiens
Source: Gene Ontology annotations
Aspect: biological process
Evidence codes: IBA biological aspect of ancestor

Genes annotated directly: involved in, IBA (5):
- DEFA3 (defensin alpha 3)
- DEFA6 (defensin alpha 6)
- DEFA1 (defensin alpha 1)
- DEFA4 (defensin alpha 4)
- DEFA5 (defensin alpha 5)

GO term: disruption of plasma membrane integrity in another organism
The disruption of the cell membrane of another organism, leading to damage or temporary subversion of the membrane.
Identifier: GO:0051673
Synonyms: disruption by organism of host cell membrane; disruption of membrane integrity in another organism; membrane disruption in other organism; perturbation of plasma membrane integrity in another organism
Parent terms: is a disruption of cellular anatomical structure in another organism
